Pathway: cardiovascular system disease pathway
Species: Homo sapiens
Database: Rat Genome Database Pathway Ontology annotations
Description: Cardiovascular diseases represent a very broad spectrum of conditions that can also combine with diabetes and renal failure.
Identifier: PW:0000020
Parent terms: is a disease pathway
Child terms with annotated genes: hypertension pathway (4); cardiomyopathy pathway (178); metabolic syndrome X pathway (49); myocardial infarction pathway (3); cerebrovascular disease pathway (1); cardiovascular abnormalities pathway (1); arterial occlusive disease pathway (4)
Evidence codes: IDA direct assay; ISO sequence orthology; TAS traceable author statement

Genes annotated directly (3):
- CD14 (CD14 molecule): TAS PMID:15310678
- IGF1 (insulin like growth factor 1): ISO PMID:15996002
- SOD3 (superoxide dismutase 3): IDA PMID:16014615

Further genes annotated to more specific terms (234):
LGALS2, MAFA, MYH7, HLA-DQA2, PRKAA2, HMGCR, ITGAV, TCF7L1, HMOX1, AKT2, MYH2, SOD2, MAPK3, PRKAB1, CACNA1E, TGFB2, ACTG1, HLA-B, PRKAA1, DMD, EIF4G3, CACNG4, MYH10, SLC2A2, HLA-G,
INSR, MYH8, ITGA3, PRKAG2, IRS4, HLA-DOA, MYH9, ADCY6, CD80, CACNG6, PIK3CA, CACNA2D4, HLA-DMB, ITGB1, SOCS3, CACNA1D, LAMA2, SOCS1, JAG1, ITGA2, ITGB7, CD40, SLC8A1, SOCS2, PRKAB2,
CASP8, GCK, ABL2, CTNNA3, MYH3, ICAM1, ITGA6, CAV1, NOTCH3, DSC2, HLA-DRB4, HK3, PRKACB, CACNA2D1, ACTB, HLA-DPB1, CASP9, IL6, SOD1, MAPK8, RAC1, HLA-DQA1, MYH7B, ADCY9, DSP,
DSG2, AGT, PIK3R5, ATP2A2, PDX1, PIK3R1, ITGA9, ITGB4, PRKCD, PRKCZ, CACNA2D3, HLA-DMA, PRKAG3, SLC2A4, SGCG, MYH6, ADRB1, ITGA4, ADCY5, CACNA2D2, HK2, CASP3, HLA-DQB1, MYH14, INS,
MYL2, HLA-F, HLA-DRA, MYH1, CACNB2, PKLR, HLA-DRB1, DES, SOCS4, CYCS, CACNA1G, PIK3R2, PIK3R3, TPM4, LMNA, SGCB, RYR2, ACTN4, HK1, ADCY3, MTOR, GJA1, RAC3, GNAS, TPM2,
TNNC1, ALOX15, CD40LG, CACNB1, TPM1, HKDC1, ITGA8, CTNNA1, CTNNA2, HLA-C, MYH4, PIK3CG, CACNA1A, PRKAG1, HLA-A, CACNG3, ADIPOQ, ACTN2, ACTN1, CTNNB1, ITGA7, TGFB1, PKP2, PLN, CD86,
ADCY7, EMD, CACNG5, LDLR, LOX, ACTC1, ABL1, SGCD, BID, MMP1, IRS2, HLA-DRB5, MYBPC3, CCND1, PRKX, CACNG2, ITGB6, IKBKB, ABCC8, SGCA, ADCY8, PIK3CD, ITGB5, MYH13, ITGA1,
ITGB3, MYH11, KCNJ11, CXADR, MYL3, TNF, TTN, HLA-E, CACNG7, ITGA2B, LEF1, MYH15, JUP, ACE, IRS1, PRKACG, CACNG1, MAP2K6, ITGA10, HLA-DPA1, TPM3, EIF4G1, TCF7, ADCY1, PIK3CB,
ITGB2, EIF4G2, CACNG8, TNNI3, TCF7L2, MAPK9, CDH2, CACNB3, CACNB4, HLA-DOB, CACNA1C, ITGB8, ITGA5, HLA-DRB3, CD55, CACNA1S, ACTN3, RAC2, TNNT2, PRKACA, FYN, CACNA1B, DAG1, PRKCE, MAPK1,
PRF1, ADCY4, ITGA11, ITGAL, CACNA1F, MAPK10, TGFB3, CD28, ADCY2
